Organism: Rattus norvegicus
Source: Rat Genome Database, Mammalian Phenotype annotations

Genes whose perturbation gives this phenotype (2):
- Dmd (dystrophin): PMID:41502415
- Tbc1d1 (TBC1 domain family member 1): PMID:28808062

Phenotype: increased muscle fatigability
increased muscle exhaustion or increased susceptibility to muscle exhaustion
Identifier: MP:0003646
Synonyms: decreased resistance to muscle fatigue; increased muscle fatiguability; increased muscle fatigue; increased susceptibility to muscle fatigue; reduced resistance to muscle fatigue
Parent terms: is a abnormal muscle physiology
